Organism: Homo sapiens
Source: Enrichr library COVID-19 Related Gene Sets 2021
Set type: gene sets from coronavirus studies: infection signatures, host interactors and screen hits
Resource: https://maayanlab.cloud/covid19/

Genes (74):
SLC13A2, TRIM31, AOC1, IGSF23, BAIAP2L2, MTTP, TMEM236, SLC6A19, SMIM24, ANXA13, SLC5A12, ENPEP, CLRN3, ANPEP, CDH17, SLC27A4, MYRFL, MEP1B, SLC5A1, HKDC1, MOGAT2, ERICH4, MS4A10, SLC26A6, VIL1,
GLOD5, SLC2A7, TM4SF20, MYO15B, FABP2, SLC15A1, SLC28A1, KRT20, PTPRH, CDHR5, TM6SF2, CHP2, ENPP7, CLDN15, MYO1A, IL22RA1, NPC1L1, ENPP3, ACSL5, EPS8L3, APOA4, ASAH2, BTNL2, SLC7A9, MALL,
NAALADL1, ADA, USH1C, GUCY2C, GIMD1, CCL25, ST3GAL4, MS4A18, ARL14, REG3A, PLS1, MALRD1, SULT1B1, CDHR2, RBP2, ALPI, MYO7B, LCT, TM4SF5, DNASE1, TREH, ACE, ISX, HNF4G

Gene list: ACE2 Co-expressed genes from ARCHS4
